# ARNT2

Organism: Homo sapiens
Source: miEAA, TransmiR Transcription factors precursor

microRNAs (3):
- hsa-mir-12136
- hsa-mir-4485
- hsa-mir-9901
